Transcription factor: ATOH1 (atonal bHLH transcription factor 1)
Species: Homo sapiens
Database: TransmiR v3, literature

Activated microRNAs (1):
- hsa-mir-375: MCC13;MCC26, Luciferase reporter assay; PMID 31283928
